negative regulation of translation
Gallus gallus, Gene Ontology annotations

Any process that stops, prevents, or reduces the frequency, rate or extent of the chemical reactions and pathways resulting in the formation of proteins by the translation of mRNA or circRNA.

Identifier: GO:0017148
Synonyms: down regulation of protein biosynthetic process; down-regulation of protein biosynthetic process; downregulation of protein biosynthetic process; negative regulation of protein anabolism; negative regulation of protein biosynthesis; negative regulation of protein biosynthetic process
Parent terms: is a regulation of translation; is a negative regulation of gene expression; is a negative regulation of protein metabolic process
Regulates: negatively regulates translation
Child terms with annotated genes: negative regulation of translation in response to stress (2); miRNA-mediated gene silencing by inhibition of translation (11); negative regulation of translational elongation (2); negative regulation of translational initiation (11); negative regulation of mitochondrial translation (1); negative regulation of cytoplasmic translation (13)
Aspect: biological process
Evidence codes: IBA biological aspect of ancestor; IDA direct assay; IEA electronic annotation; ISS sequence or structural similarity; TAS traceable author statement

Genes annotated directly (4):
- DDX6 (DEAD-box helicase 6): involved in, IBA; IEA; ISS
- YBX1 (Y-box binding protein 1): involved in, ISS
- IGF2BP1 (insulin like growth factor 2 mRNA binding protein 1): involved in, IDA PMID:16306994; IEA
- P83145: involved in, TAS PMID:11163312

Genes annotated directly: involved in, IEA (29):
CALR, CELF2, CNOT1, CPEB3, CYFIP1, DAPK1, DHX36, EPRS, FMR1, FXR1, GAPDH, GRB7, HELZ, IGFBP5, IREB2, LARP1, LIN28A, LSM14A, PCIF1, PURA, PUS7, QKI, RNF139, SAMD4A, SERBP1,
SHMT1, TRIM71, TYMS, ZFP36L2

Genes annotated directly: involved in, IBA (7):
- CNOT10 (CCR4-NOT transcription complex subunit 10)
- EIF2AK3 (eukaryotic translation initiation factor 2 alpha kinase 3)
- NANOS3 (nanos C2HC-type zinc finger 3)
- PAIP2B (poly(A) binding protein interacting protein 2B)
- PATL1 (PAT1 homolog 1, processing body mRNA decay factor)
- PATL2 (PAT1 homolog 2)
- RIDA (reactive intermediate imine deaminase A homolog)

Genes annotated directly: involved in, IBA; IEA (5):
- ZAR1L (zygote arrest 1-like)
- NANOS1 (nanos C2HC-type zinc finger 1)
- ZAR1 (zygote arrest 1)
- EIF4ENIF1 (eukaryotic translation initiation factor 4E nuclear import factor 1)
- EIF2AK2 (eukaryotic translation initiation factor 2 alpha kinase 2)

Further genes annotated to more specific terms (32):
AGO1, AGO2, AGO3, AGO4, ALKBH3, C8orf88, CPEB1, CPEB2, CPEB4, DAP, EIF2AK4, EIF2S1, EIF4E2, EIF4EBP1, EIF4EBP2, EIF4G1, EIF6, GIGYF2, HABP4, LIMD1, MALSU1, NMNAT2, PARP16, RACK1, RBM24,
RNASE6, SESN2, SRP9, TNRC6A, TPR, UNK, WTIP
